CORUM
Organism: Homo sapiens
Source: Enrichr
Each entry lists subunits of a protein complex or assembly.

FN1-TGM2 complex (human): TGM2, FN1
FOXO1-FHL2-SIRT1 complex (human): FHL2, SIRT1, FOXO1
FOXO3-PCAF complex, oxidative stress stimulated (human): KAT2B, FOXO3
FOXO3-SIRT1 complex, oxidative stress stimulated (human): SIRT1, FOXO3
FOXO3-TP53 complex, oxidative stress stimulated (human): FOXO3, TP53
FYB-CARMA1-BCL-10-MALT1 complex (human): CARD11, LOC646626, FYB1, MALT1
Farnesyltransferase (human): FNTB, FNTA
GAA1-GPI8-PIGT-PIG-PIGS complex (human): PIGT, PIGS, PIGU, PIGK, GPAA1
GABAA receptor  (human): GABRB2, GABRA1, GABRG2
GABBR2-HTR1A complex (human): GABBR2, HTR1A
GABP(gamma)1-E2F1-DP1 complex (human): TFDP1, E2F1, GABPB2
GAIT complex (human): SYNCRIP, RPL13AP5, EPRS1, GAPDHP61
GALNS-lysosomal hydrolase 1.27 MDa complex (human): CTSA, GALNS, GLB1, NEU1
GINS complex (human): GINS2, GINS3, GINS1, GINS4
GNA14-p115RhoGEF complex (human): GNA14, ARHGEF1
GNAQ-GEFT-RHOA complex (human): RHOA, GNAQ, SLC26A10P
GPI-GnT activity complex (human): PIGC, PIGA, PIGQ, PIGH
GPR56-CD81-Galphaq/11-Gbeta complex (human): GNB1, GNA11, CD81, GNB3, GNAQ, GNB2, ADGRG1, GNB4
GR-hnRNP U complex (human): HNRNPU, NR3C1
GRASP-GRP1 complex (human): CYTH3, TAMALIN
GRB2-SHP-2 complex, PDGF stimulated (human): PTPN11, GRB2
Gamma-secretase complex (APH1A, PSEN1, PSENEN, NCSTN variant) (human): PSENEN, APH1A, PSEN1, NCSTN
Gamma-secretase complex (APH1A, PSEN1, PSENEN, NCSTN) (human): PSENEN, APH1A, PSEN1, NCSTN
Gamma-secretase complex (APH1A, PSEN2, PSENEN, NCSTN) (human): APH1A, PSENEN, PSEN2, NCSTN
Gamma-secretase complex (APH1B, PSEN1, PSENEN, NCSTN) (human): APH1B, PSENEN, PSEN1, NCSTN
Gamma-secretase complex (APH1B, PSEN2, PSENEN, NCSTN) (human): APH1B, PSENEN, PSEN2, NCSTN
Gamma-secretase-Delta1 complex (human): APH1A, PSENEN, PSEN1, DLL1, NCSTN
GammaH2AFX-NDHII-Ku70-DNA complex (human): DHX9, XRCC6, H2AX
Grancalcin-sorcin complex (human): GCA, SRI
Guanylyl cyclase, soluble (GUCY1A2, GUCY1B3) (human): GUCY1A2, GUCY1B1
Guanylyl cyclase, soluble (GUCY1A3, GUCY1B3) (human): GUCY1A1, GUCY1B1
H2AX complex I (human): DHX30, HSPA5, H2AX, PARP1, LOC440577, H2BC26, CALR
HBO1 complex (human): ING5, ING4, MEAF6, JADE2, JADE1, JADE3, LOC648927
HDAC1-associated core complex cI (human): KDM1A, HDAC1, RCOR1
HDAC2-asscociated core complex (human): MTA2, HDAC2, RBBP4, MBD3, GATAD2A, RBBP7, CHD3, GATAD2B
HDAC4-ERK1 complex (human): HDAC4, MAPK3
HDAC4-ERK2 complex (human): HDAC4, MAPK1
HERP1/HEY2-NCOR-SIN3A complex (human): LOC100129733, NCOR2, HDAC1, SIN3A
HES1 promoter corepressor complex (human): CREBBP, SUPT6H, POLR2A, CDK7, EP300, RBPJ
HESX1-TLE1 complex (human): TLE1, HESX1
